Organism: Homo sapiens
Source: Harmonizome dataset CCLE Cell Line Gene Expression Profiles
Set type: cell line
Association: gene-cell line associations by differential expression of gene across cell lines
Measurement: gene expression by microarray

High expression (138):
USP26, GABRA6, CATSPER1, DHRS2, NECTIN3-AS1, TNFRSF10B, OR51B2, RARS1, MYH16, HHIP, FOXR2, COL13A1, SSX3, ASCC3, FTSJ3, C3orf36, OR14J1, LOC646268, ELOA, LINC01561, FAM221B, AP2S1, AGRP, CSKMT, MTMR11,
HTR1D, PSMD2, KIAA1549L, KCNU1, PASD1, MRPL47, DRP2, DOK1, POLR2H, TWF2, RNF17, TMEM204, SPATA46, STC1, OR51I1, ROBO4, HSD11B1, ACTL8, CLP1, CCKAR, ZC3H11D, ADGRL4, EIF2B2, HDLBP, SEMA7A,
TEX10, JPH4, HTR7, NOL6, KCNMA1, TUBA3C, MRGPRX2, EIF4G1, PGF, CXXC1, CFAP58, RPS27L, OR2S2, ECSCR, RRP8, WFDC8, GPR32, C6orf120, WDR5B, TRAV34, UBL7, TBR1, MPP4, NOX4, TRIM32,
OR51B4, PLXNA4, ADAMTS6, PLEKHG7, NKIRAS1, SLAMF9, TUBGCP2, SSX1, FBXL8, LOC100506691, TEKT5, HS3ST3A1, SUFU, FOXD1, TBX20, MRPL3, SIGLEC11, PRKAG1, MED31, SSX5, LOC253573, OR51B5, HRH2, ADPRS, PGM2,
GEMIN6, BLID, MRPS22, TIMMDC1, LIFR-AS1, RPL27A, RCVRN, HTN3, IFNA16, FAM170B, TACR3, EPB41L3, ZWILCH, RRP12, FAM131A, TREX2, SPATA12, DEFA4, KRT81, LLPH, MMP14, PHF2P1, AP2M1, EIF2B5, RBM46,
OR51B6, ZNF207, LINC00520, COX20, URB1, MBD1, PAGE1, TPO, MAGEA11, KPNA3, NRIP3, IFNA6, MYL1

Low expression (118):
ZFP14, SGCZ, WNK2, ELOVL3, WDR87, SPZ1, PLD6, IGSF21, C11orf40, ADGRE3, SYCN, ZNF563, L3MBTL1, BAHCC1, MEP1B, CDH15, ZFTRAF1, DSC1, LOC100507506, WFDC10A, TERB1, MSANTD4, KANSL3, MAST1, COL23A1,
DLK1, UPK3B, CRELD1, CCL16, VMA22, SLC10A7, MID1IP1, DNASE2, CTF1, LOC441179, FGFBP2, VN1R2, LOC100507562, TBC1D26, H2AC17, SPARCL1, EIF2AK3, FGF8, SLC22A12, RBP1, SIX3, MFSD2A, PLEK, RASL11B, ARID4A,
SST, SACK1B, MTMR1, LOC100507291, ZNF607, PROM1, GSDMB, ACOT6, ZKSCAN7, IL10RA, RBMY2FP, ACE2, TMEM205, CDKN1B, ZNF554, PPM1B, GIMAP8, TEKT2, OR8G2P, BPHL, CSDC2, STARD7, SRRM5, LOC100506071, ART4,
GPRIN2, DHTKD1, HJV, WAS, GOLPH3, PCF11, ABCA9, LOC648987, ACSBG1, RALGPS1, ERC2-IT1, SSR4, SMR3B, ZNF44, ORM2, CALY, UBXN11, ZFP90, TRPM3, RCOR2, R3HDM2, NAT16, CTSC, NAPB, ZNF540,
SLC6A4, MRTFB, GAS2L3, ADH1A, LINC00261, FHAD1, ANKRD40CL, LINC01553, DUSP9, LOC283914, DUSP15, LOC100505776, GET1, CAPN6, KCNIP4, RSPH3, TNFRSF10A, XCR1

Gene set: HT1080
